Organism: Drosophila melanogaster
Source: Alliance of Genome Resources curated wild-type expression

Genes expressed here (1):
- Or59b (Odorant receptor 59b): (adult stage, in situ reporter) PMID:16139208; (adult stage, in situ reporter) PMID:24334704; 3 more

Structure: adult olfactory receptor neuron Or59b
Adult olfactory receptor neuron (ORN) that expresses Or59b (Benton et al., 2025). Its dendrite transduces signals from antennal basiconic sensillum ab2 and it responds to acetates and ketones (Benton et al., 2025). Its axon innervates antennal lobe glomerulus DM4, bilaterally (Benton et al., 2025). It develops from an Nba precursor (Benton et al., 2025). There are around 20-30 of these cells on each side (Benton et al., 2025).
Identifier: FBbt:00067003
Synonyms: adult ORN Or59b; odorant receptor neuron Or59b; ORN (Or59b); ORN ab2A; ORN_DM4
Parent terms: is a antennal olfactory receptor neuron of basiconic sensillum; is a bilateral antennal lobe receptor neuron
